N-acylneuraminate-9-phosphate synthase activity
Homo sapiens, Gene Ontology annotations

Catalysis of the reaction: H2O + phosphoenolpyruvate + N-acyl-D-mannosamine 6-phosphate = phosphate + N-acylneuraminate 9-phosphate.

Identifier: GO:0047444
Synonyms: N-acetylneuraminic acid phosphate synthase activity
Parent terms: is a transferase activity, transferring alkyl or aryl (other than methyl) groups
Aspect: molecular function
Evidence codes: IBA biological aspect of ancestor; IDA direct assay; IEA electronic annotation; TAS traceable author statement

Genes annotated directly (1):
- NANS (N-acetylneuraminate synthase): enables, IDA PMID:10749855; TAS; IEA; IBA
